Organism: Homo sapiens
Source: Enrichr library Rare Diseases GeneRIF ARCHS4 Predictions
Set type: genes associated with a disease
Resource: https://www.ncbi.nlm.nih.gov/gene/about-generif

Genes (200):
ABCA2, ABR, ACADVL, ACAP3, ACO2, ADD1, ADORA1, AGAP3, AGPAT3, AIFM3, ANAPC2, ANXA11, AP1B1, ARAP1, ARF3, ARHGEF11, ARHGEF2, ARL8A, ASPNAT, ATN1, ATP6V0C, ATXN7L3, BCL2L2, BTBD2, CALM3,
CAMKK2, CAMTA2, CAPNS1, CARNS1, CBX7, CD81, CDC42BPB, CDK18, CENPB, CEP170B, CHMP4B, CIC, CLCN7, CLIP2, CLPTM1, CLSTN3, CPLX1, CTDSP1, CTSD, DAAM2, DAB2IP, DBNDD2, DGCR2, DGKZ, DLG4,
DNAJB2, DNAJC5, DPP7, EHBP1L1, ENTPD6, ESRRA, FAIM2, FLOT1, FOXO4, FURIN, GAA, GAK, GAS2L1, GAS7, GDI1, GIT1, GNAI2, GNB1, GNB2, GPRC5B, GRIN1, GRINA, GRN, HAPLN2, HCN2,
IGSF8, ILRUN, INF2, IQSEC1, ISY1-RAB43, ITPK1, ITPKB, KCNAB2, KCNJ9, KCTD2, KIAA0513, KIAA0930, LAMP1, LGI3, LMTK1, LRP10, LYNX1, MADD, MAG, MAP3K10, MAP7D1, MAPK8IP3, MAPKAPK2, MAPRE3, MBP,
MGAT1, MGAT4B, MINK1, MTSS2, MTURN, MXD4, MYO18A, MYO9B, MYRF, NACC2, NAPA, NCDN, NCS1, NDRG2, NFE2L1, NGEF, NUCB1, OGDH, OGFR, PACSIN1, PAQR6, PHYHIP, PI4KA, PIP5K1C, PITPNM1,
PKD1, PLEKHB1, PLEKHM2, PLXNB3, PNPLA6, PPP1R12C, PPP1R9B, PPP2R5B, PPP3R1, PPP6R1, PPP6R2, PRKACA, PRKAR1B, PSAP, PTGDS, PTPA, PTPN23, RAB35, RAB5B, RAB5C, RALGDS, RAP1GAP, RAPGEF1, REXO1, RUSF1,
RXRA, SBF1, SCAF1, SCN1B, SDF4, SEPTIN4, SEPTIN5, SH3BP5L, SH3GLB2, SIRPA, SLC25A23, SLC38A10, SLC66A2, SNPH, SORT1, SPTAN1, SPTBN4, STK40, SUN2, TAOK2, TBC1D9B, TEF, TFE3, THRA, TLE5,
TLN1, TMBIM1, TMEM127, TMEM259, TMEM63B, TNK2, TOLLIP, TOM1, TOM1L2, TP53INP2, TPCN1, TPPP, TPRG1L, TSC22D4, TUBB4A, UPF1, USF2, WBP2, WDR81, WDTC1, ZC3H7B, ZCCHC24, ZER1, ZNF865, ZSWIM8

Set: Familial partial paralysis
